GO term: renal phosphate ion absorption
Species: Rattus norvegicus
Database: Gene Ontology annotations
Description: A renal system process in which phosphate ions are taken up from the collecting ducts and proximal and distal loops of the nephron. In non-mammalian species, absorption may occur in related structures.
Identifier: GO:0097291
Synonyms: renal phosphate absorption
Parent terms: is a renal absorption
Aspect: biological process
Evidence codes: IMP mutant phenotype; ISO sequence orthology; ISS sequence or structural similarity

Genes annotated directly (2):
- Nherf1 (NHERF family PDZ scaffold protein 1): involved in, ISS; ISO
- Ctns (cystinosin, lysosomal cystine transporter): involved in, IMP PMID:35695380
